Meningeal Tuberculosis
Rattus norvegicus, Rat Genome Database disease ontology annotations

A form of bacterial meningitis caused by MYCOBACTERIUM TUBERCULOSIS or rarely MYCOBACTERIUM BOVIS. The organism seeds the meninges and forms microtuberculomas which subsequently rupture. The clinical course tends to be subacute, with progressions occurring over a period of several days or longer. Headache and meningeal irritation may be followed by SEIZURES, cranial neuropathies, focal neurologic deficits, somnolence, and eventually COMA. The illness may occur in immunocompetent individuals or as an OPPORTUNISTIC INFECTION in the ACQUIRED IMMUNODEFICIENCY SYNDROME and other immunodeficiency syndromes. (From Adams et al., Principles of Neurology, 6th ed, pp717-9)

Identifier: DOID:9004501
Synonyms: meningeal tuberculoses; TB Meningitis; Tubercular Meningitides; Tubercular Meningitis; Tuberculosis Meningitides; Tuberculosis Meningitis
Parent terms: is a central nervous system tuberculosis; is a bacterial meningitis
Evidence codes: ISO sequence orthology

Genes annotated directly (2):
- Il4r (interleukin 4 receptor): ISO PMID:21251883
- Tnf (tumor necrosis factor): ISO PMID:10318940
